Organism: Drosophila melanogaster
Source: FlyEnrichr library GO Biological Process GeneRIF
Set type: genes linked to the term through PubMed papers that mention both

Genes (12):
- org-1 (optomotor-blind-related-gene-1)
- tup (tailup)
- HDAC3 (Histone deacetylase 3)
- Pfdn2 (Prefoldin 2)
- osa (osa)
- erm (earmuff)
- nerfin-1 (nervous fingers 1)
- N (Notch)
- pins (partner of inscuteable)
- ey (eyeless)
- lola (longitudinals lacking)
- brm (brahma)

Gene set: cell dedifferentiation (GO:0043697)
